GO term: negative regulation of protection from non-homologous end joining at telomere
Species: Homo sapiens
Database: Gene Ontology annotations
Description: Any process that stops, prevents or reduces the frequency, rate or extent of protection from non-homologous end joining at telomere.
Identifier: GO:1905765
Synonyms: down regulation of protection from NHEJ-mediated telomere fusion; down regulation of protection from non-homologous end joining at telomere; down-regulation of protection from NHEJ-mediated telomere fusion; down-regulation of protection from non-homologous end joining at telomere; downregulation of protection from NHEJ-mediated telomere fusion; downregulation of protection from non-homologous end joining at telomere
Parent terms: is a negative regulation of telomere capping; is a negative regulation of telomere maintenance in response to DNA damage; is a regulation of protection from non-homologous end joining at telomere
Regulates: negatively regulates protection from non-homologous end joining at telomere
Aspect: biological process
Evidence codes: IEA electronic annotation; IMP mutant phenotype

Genes annotated directly (3):
- XRCC1 (X-ray repair cross complementing 1): involved in, IEA
- ERCC4 (ERCC excision repair 4, endonuclease catalytic subunit): involved in, IMP PMID:14690602
- ERCC1 (ERCC excision repair 1, endonuclease non-catalytic subunit): involved in, IMP PMID:14690602

Complexes and other annotated entities (1):
- ERCC1-XPF endonuclease complex: involved in, IMP PMID:14690602
